KDM4B (lysine demethylase 4B) (part 3 of 3)
Homo sapiens, TFLink, small- and large-scale evidence

Targets, continued:
RDH10, RDH14, RDX, RECQL4, RECQL5, REDIC1, REEP3, REEP6, REL, RELA, RELB, RELCH, RELN, RELT, RENBP, REPIN1, REPS1, RER1, RERE, RESF1, REST, RETREG2, REV1, REV3L, REX1BD,
REXO1, REXO2, REXO4, REXO5, RFC1, RFC2, RFC3, RFC4, RFESD, RFFL, RFK, RFLNA, RFNG, RFT1, RFWD3, RFX1, RFX2, RFX3, RFX5, RFX7, RFXANK, RGL1, RGL2, RGP1, RGS10,
RGS12, RGS16, RGS19, RGS2, RGS5, RGS9BP, RHBDD1, RHBDD2, RHBDD3, RHBDF1, RHBDL1, RHCE, RHEB, RHEBL1, RHOB, RHOBTB1, RHOBTB3, RHOC, RHOD, RHOF, RHOG, RHOT2, RHOV, RHPN2, RIBC1,
RIC1, RIC8A, RIC8B, RICTOR, RIDA, RIF1, RILP, RILPL2, RIMOC1, RIMS3, RING1, RINT1, RIOK1, RIOK3, RIOX1, RIPK1, RIPK2, RIPOR3, RIT1, RITA1, RLF, RLIM, RLN3, RMC1, RMI1,
RMND1, RMND5B, RMP64, RNASE4, RNASEH2A, RNASEH2B, RNASEH2C, RNASEK, RNASEK-C17orf49, RNASET2, RND2, RNF103, RNF11, RNF113A, RNF115, RNF121, RNF122, RNF123, RNF126, RNF130, RNF138, RNF139, RNF141, RNF144A, RNF145,
RNF146, RNF149, RNF151, RNF166, RNF167, RNF168, RNF169, RNF170, RNF181, RNF182, RNF185, RNF187, RNF19A, RNF20, RNF208, RNF213, RNF214, RNF216, RNF217, RNF220, RNF227, RNF32, RNF34, RNF39, RNF41,
RNF43, RNF44, RNF6, RNF7, RNF8, RNFT2, RNGTT, RNMT, RNPEP, RNPEPL1, RNPS1, RO60, ROCK1, ROGDI, ROMO1, ROPN1L, ROR2, RP9, RPA2, RPA3, RPAIN, RPAP1, RPAP2, RPAP3, RPE,
RPF1, RPF2, RPGR, RPGRIP1L, RPIA, RPL10A, RPL11, RPL12, RPL13, RPL13A, RPL14, RPL15, RPL18, RPL18A, RPL19, RPL22, RPL23, RPL24, RPL26L1, RPL27, RPL27A, RPL28, RPL29, RPL31, RPL32,
RPL34, RPL35, RPL36A-HNRNPH2, RPL36AL, RPL37, RPL38, RPL39, RPL39L, RPL3L, RPL4, RPL41, RPL5, RPL6, RPL7, RPL7A, RPL7L1, RPL8, RPL9, RPLP0, RPLP1, RPLP2, RPN1, RPN2, RPP14, RPP21,
RPP38, RPP40, RPRD1A, RPRD1B, RPRM, RPS10, RPS10-NUDT3, RPS11, RPS12, RPS13, RPS14, RPS15, RPS15A, RPS16, RPS17, RPS18, RPS19, RPS19BP1, RPS2, RPS20, RPS21, RPS25, RPS26, RPS27, RPS3,
RPS3A, RPS4X, RPS6, RPS6KA3, RPS6KA5, RPS6KB2, RPS6KC1, RPS7, RPS8, RPSA, RPTOR, RPUSD2, RPUSD4, RRAD, RRAGA, RRAGB, RRAGC, RRAS, RRBP1, RREB1, RRM1, RRM2, RRM2B, RRN3, RRP1,
RRP12, RRP15, RRP1B, RRP36, RRP8, RRP9, RRS1, RSAD1, RSAD2, RSBN1, RSBN1L, RSL1D1, RSL24D1, RSPH14, RSPH3, RSPH6A, RSPRY1, RSRC1, RSRC2, RSRP1, RSU1, RTEL1, RTEL1-TNFRSF6B, RTF2, RTKN2,
RTL10, RTL8A, RTL8C, RTN3, RTN4, RTN4RL1, RTN4RL2, RTTN, RUBCN, RUFY1, RUFY2, RUFY3, RUNDC1, RUNDC3A, RUNX1, RUNX2, RUNX3, RUSC2, RUSF1, RUVBL1, RUVBL2, RWDD1, RWDD2A, RWDD2B, RWDD3,
RWDD4, RXRB, RYBP, RYK, S100A11, S100A14, S1PR1, S1PR2, SAAL1, SAC3D1, SACK1E, SACK1G, SACK1H, SAE1, SAFB, SAG, SALL2, SAMD10, SAMD11, SAMD3, SAMD4A, SAMD4B, SAMM50, SANBR, SAP18,
SAP30, SAP30BP, SAP30L, SAPCD2, SAR1A, SAR1B, SARM1, SARNP, SARS1, SART1, SART3, SASS6, SAT1, SATB2, SAV1, SAXO1, SAXO2, SAYSD1, SBNO1, SBNO2, SCAF1, SCAF11, SCAF4, SCAF8, SCAI,
SCAMP1, SCAMP3, SCAMP4, SCAMP5, SCAND1, SCAND3, SCAP, SCD, SCFD1, SCG5, SCLT1, SCLY, SCMH1, SCN1B, SCN9A, SCNN1G, SCO1, SCO2, SCRIB, SCRN2, SCRN3, SCRT1, SCYL1, SCYL2, SCYL3,
SDAD1, SDC1, SDC3, SDC4, SDCCAG8, SDE2, SDF2, SDF2L1, SDF4, SDHA, SDHAF1, SDHAF2, SDHB, SDHC, SDHD, SDK1, SDR39U1, SDR42E1, SEC11A, SEC13, SEC14L1, SEC22A, SEC22B, SEC22C, SEC23B,
SEC23IP, SEC24A, SEC24B, SEC24C, SEC31A, SEC61A2, SEC61B, SEC61G, SEC63, SECISBP2, SECISBP2L, SELENBP1, SELENOF, SELENOH, SELENOK, SELENOO, SELENOS, SEM1, SEMA4A, SEMA4C, SEMA4G, SEMA7A, SENP1, SENP2, SENP5,
SENP7, SEPHS1, SEPHS2, SEPTIN11, SEPTIN5, SEPTIN6, SEPTIN9, SERAC1, SERBP1, SERGEF, SERINC3, SERINC4, SERINC5, SERP1, SERPINB1, SERPINB6, SERPINB9, SERPINH1, SERPINI1, SERTAD2, SERTAD3, SESN1, SESN2, SESTD1, SET,
SETBP1, SETD1B, SETD2, SETD3, SETD5, SETD6, SETDB1, SETMAR, SETX, SEZ6, SF3A1, SF3A3, SF3B1, SF3B2, SF3B3, SF3B4, SF3B5, SF3B6, SFPQ, SFSWAP, SFT2D1, SFT2D2, SFT2D3, SFTA2, SFXN2,
SFXN4, SGK3, SGMS1, SGO1, SGO2, SGPL1, SGPP1, SGSM2, SGSM3, SGTA, SH2B1, SH2B2, SH2B3, SH2D3C, SH2D4B, SH2D6, SH2D7, SH3BGR, SH3BGRL2, SH3GL1, SH3GL3, SH3GLB1, SH3GLB2, SHARPIN, SHC1,
SHFL, SHISA8, SHKBP1, SHLD1, SHLD3, SHMT1, SHOC2, SHOX2, SHPK, SHROOM1, SIAH1, SIAH2, SIDT2, SIGMAR1, SIK2, SIK3, SIKE1, SIL1, SIPA1, SIPA1L1, SIPA1L3, SIRAL1, SIRT1, SIRT2, SIRT3,
SIRT5, SIRT6, SIVA1, SIX5, SKA1, SKA3, SKI, SKIC2, SKIC3, SKIC8, SKIDA1, SKIL, SKP1, SKP2, SLAIN2, SLBP, SLC10A3, SLC10A7, SLC12A2, SLC12A4, SLC12A5, SLC12A6, SLC12A9, SLC15A3, SLC15A4,
SLC16A13, SLC16A5, SLC16A6, SLC17A5, SLC17A7, SLC18B1, SLC19A2, SLC1A5, SLC20A1, SLC20A2, SLC22A14, SLC22A15, SLC22A23, SLC22A4, SLC22A5, SLC24A1, SLC25A1, SLC25A10, SLC25A11, SLC25A12, SLC25A13, SLC25A14, SLC25A15, SLC25A16, SLC25A17,
SLC25A19, SLC25A20, SLC25A22, SLC25A25, SLC25A28, SLC25A29, SLC25A3, SLC25A32, SLC25A33, SLC25A35, SLC25A36, SLC25A38, SLC25A39, SLC25A4, SLC25A40, SLC25A42, SLC25A44, SLC25A46, SLC25A5, SLC25A51, SLC25A53, SLC25A6, SLC26A2, SLC26A6, SLC27A2,
SLC27A4, SLC27A5, SLC29A1, SLC29A2, SLC29A3, SLC2A1, SLC2A4RG, SLC2A6, SLC30A1, SLC30A4, SLC30A6, SLC30A7, SLC30A9, SLC31A1, SLC31A2, SLC33A1, SLC33A2, SLC35A2, SLC35A3, SLC35A5, SLC35B2, SLC35B3, SLC35B4, SLC35C1, SLC35D1,
SLC35D2, SLC35E1, SLC35E2A, SLC35E3, SLC35E4, SLC35F2, SLC35F5, SLC35F6, SLC35G1, SLC35G6, SLC35H1, SLC36A1, SLC36A4, SLC37A3, SLC38A10, SLC38A12, SLC38A2, SLC38A5, SLC38A6, SLC38A7, SLC39A1, SLC39A11, SLC39A13, SLC39A14, SLC39A3,
SLC39A6, SLC39A7, SLC3A2, SLC41A1, SLC43A1, SLC43A2, SLC44A1, SLC45A3, SLC45A4, SLC49A4, SLC4A1AP, SLC4A2, SLC50A1, SLC52A2, SLC5A3, SLC60A2, SLC66A1, SLC66A3, SLC67A1, SLC68A1, SLC6A1, SLC6A6, SLC6A9, SLC71A1, SLC71A3P,
SLC75A1, SLC7A11, SLC7A6, SLC7A6OS, SLC7A7, SLC7A9, SLC8A2, SLC8B1, SLC9A1, SLC9A2, SLC9A5, SLC9A6, SLC9A8, SLC9B1, SLC9D1, SLCO3A1, SLCO4A1, SLF1, SLF2, SLIRP, SLK, SLMAP, SLTM, SLU7, SLX4,
SLX4IP, SLX9, SMAD5, SMAD6, SMAD7, SMAGP, SMAP1, SMARCA1, SMARCA2, SMARCA4, SMARCA5, SMARCAL1, SMARCC1, SMARCC2, SMARCD1, SMARCD2, SMARCD3, SMC2, SMC3, SMCHD1, SMCO4, SMCR8, SMDT1, SMG6, SMG7,
SMG8, SMG9, SMIM1, SMIM10, SMIM10L1, SMIM10L2A, SMIM10L2B, SMIM12, SMIM13, SMIM14, SMIM15, SMIM19, SMIM26, SMIM29, SMIM30, SMIM7, SMIM8, SMPD1, SMPD2, SMPD3, SMPD4, SMS, SMU1, SMUG1, SMURF1,
SMURF2, SMYD2, SMYD3, SNAI1, SNAI2, SNAI3, SNAP29, SNAP47, SNAPC2, SNAPC3, SNAPC4, SNAPC5, SNAPIN, SND1, SNF8, SNIP1, SNN, SNRK, SNRNP200, SNRNP25, SNRNP27, SNRNP48, SNRNP70, SNRPA, SNRPA1,
SNRPB, SNRPB2, SNRPD1, SNRPD3, SNRPE, SNTB2, SNU13, SNUPN, SNX1, SNX10, SNX11, SNX12, SNX13, SNX14, SNX16, SNX17, SNX18, SNX19, SNX22, SNX25, SNX27, SNX29, SNX3, SNX30, SNX33,
SNX5, SNX8, SNX9, SOAT1, SOBP, SOCS1, SOCS2, SOCS3, SOCS4, SOCS5, SOCS7, SOD1, SOD2, SOHLH2, SON, SORBS1, SORT1, SOS1, SOS2, SOX12, SOX13, SOX18, SOX7, SP1, SP140L,
SP2, SP3, SP4, SP5, SP7, SP8, SPA17, SPACA5, SPACA6, SPACDR, SPAG17, SPAG4, SPAG5, SPAG7, SPAG8, SPAG9, SPAST, SPATA1, SPATA17, SPATA2, SPATA20, SPATA24, SPATA2L, SPATA33, SPATS2,
SPC24, SPCS1, SPCS2, SPCS3, SPECC1, SPECC1L, SPEN, SPESP1, SPG11, SPG21, SPG7, SPHK2, SPI1, SPICE1, SPIDR, SPIN4, SPIRE2, SPMIP4, SPN, SPNS1, SPOCD1, SPOPL, SPOUT1, SPPL2A, SPPL2B,
SPPL3, SPR, SPRED1, SPRED2, SPRING, SPRY2, SPRY4, SPRYD3, SPRYD4, SPRYD7, SPSB2, SPTAN1, SPTB, SPTBN4, SPTBN5, SPTLC1, SPTLC2, SPTSSA, SPTY2D1, SQSTM1, SRBD1, SRCAP, SRCIN1, SRD5A1, SREBF1,
SREBF2, SREK1IP1, SRF, SRFBP1, SRGAP1, SRGAP3, SRM, SRMS, SRP14, SRP19, SRP54, SRP68, SRP72, SRP9, SRPK1, SRPRA, SRPRB, SRR, SRRD, SRRM1, SRRM2, SRRM3, SRRM5, SRRT, SRSF1,
SRSF11, SRSF2, SRSF3, SRSF4, SRSF6, SRSF7, SRSF8, SRSF9, SRXN1, SS18, SS18L1, SSBP1, SSBP2, SSBP4, SSC4D, SSH1, SSH2, SSNA1, SSR2, SSR3, SSRP1, SSU72, SSX2IP, ST13, ST20,
ST3GAL1, ST3GAL2, ST3GAL3, ST3GAL4, ST3GAL5, ST6GAL1, ST6GALNAC4, ST6GALNAC6, ST7L, ST8SIA4, ST8SIA6, STAG1, STAG2, STAM2, STAP2, STAR, STARD3, STARD4, STARD6, STARD7, STARD9, STAT2, STAT3, STAT5B, STAU1,
STEAP1B, STEAP3, STEEP1, STIL, STIM2, STK10, STK11, STK11IP, STK16, STK17A, STK17B, STK25, STK26, STK3, STK32C, STK36, STK4, STK40, STMN1, STMN3, STMP1, STOM, STOML1, STOML2, STOX1,
STRADA, STRAP, STRIP2, STRN, STRN3, STRN4, STT3B, STUB1, STX10, STX11, STX16, STX16-NPEPL1, STX18, STX3, STX4, STXBP2, STXBP3, STXBP5, STYK1, STYX, STYXL1, SUCLA2, SUCLG2, SUDS3, SUGCT,
SUGP1, SUGT1, SULT6B1, SUMF1, SUMO2, SUN1, SUPT16H, SUPT20H, SUPT3H, SUPT4H1, SUPT5H, SUPT6H, SUPT7L, SUPV3L1, SURF1, SURF2, SURF6, SUSD1, SUSD3, SUSD4, SUSD6, SUV39H2, SVBP, SVOP, SWSAP1,
SWT1, SYAP1, SYCE2, SYCE3, SYCN, SYCP2, SYCP2L, SYDE2, SYF2, SYK, SYMPK, SYN1, SYNC, SYNCRIP, SYNGAP1, SYNGR2, SYNGR4, SYNJ1, SYNJ2, SYNJ2BP, SYNJ2BP-COX16, SYNRG, SYP, SYPL1, SYS1-DBNDD2,
SYT10, SYT3, SYT5, SYT7, SYTL1, SYVN1, SZRD1, SZT2, TAB1, TACC3, TACO1, TADA1, TADA3, TAF1, TAF10, TAF11, TAF12, TAF13, TAF1A, TAF1C, TAF1D, TAF2, TAF3, TAF4, TAF5,
TAF5L, TAF6, TAF6L, TAF7, TAF8, TAFAZZIN, TAL1, TALDO1, TAMM41, TANGO2, TANGO6, TANK, TAOK1, TAOK2, TAOK3, TAP1, TAP2, TARBP2, TARS1, TARS2, TARS3, TAS1R1, TAS2R14, TASOR, TASOR2,
TASP1, TATDN3, TAX1BP1, TAX1BP3, TBC1D10C, TBC1D13, TBC1D14, TBC1D15, TBC1D16, TBC1D17, TBC1D19, TBC1D2, TBC1D20, TBC1D22A, TBC1D22B, TBC1D24, TBC1D25, TBC1D31, TBC1D4, TBC1D5, TBC1D7, TBC1D8, TBC1D9B, TBCC, TBCD,
TBCE, TBCEL, TBK1, TBL1X, TBL1XR1, TBL2, TBL3, TBP, TBPL1, TBX1, TBX18, TBX21, TBX3, TBX6, TBXA2R, TBXAS1, TCAF1, TCAF2C, TCAIM, TCAP, TCEA1, TCEA2, TCEANC, TCEANC2, TCERG1,
TCF12, TCF19, TCF24, TCF3, TCF4, TCF7, TCF7L2, TCFL5, TCHP, TCIRG1, TCOF1, TCP1, TCP11L1, TCTN1, TDG, TDP1, TDP2, TDRD7, TEAD1, TEAD3, TEAD4, TEC, TECPR1, TECPR2, TEDC2,
TEF, TEFM, TELO2, TEN1, TENT2, TENT4A, TENT4B, TENT5A, TEP1, TEPSIN, TERF1, TERF2, TERF2IP, TES, TESC, TESK1, TESK2, TESMIN, TESPA1, TET1, TET3, TEX10, TEX14, TEX15, TEX2,
TEX22, TEX261, TEX30, TEX38, TEX9, TFAM, TFAP4, TFB1M, TFB2M, TFCP2, TFE3, TFEB, TFIP11, TFR2, TFRC, TGFB1, TGFBR3, TGFBRAP1, TGIF1, TGIF2, TGIF2-RAB5IF, TGOLN2, TGS1, THADA, THAP1,
THAP11, THAP12, THAP2, THAP3, THAP4, THAP5, THAP6, THAP7, THAP8, THAP9, THBS3, THEM4, THEM6, THNSL1, THOC1, THOC2, THOC5, THOC6, THOC7, THOP1, THRAP3, THRB, THRSP, THSD8, THTPA,
THUMPD1, THUMPD2, THYN1, TIAL1, TICAM1, TICAM2, TIFA, TIGD1, TIGD2, TIGD4, TIGD5, TIGD6, TIGD7, TIMCC, TIMELESS, TIMM10, TIMM10B, TIMM13, TIMM17A, TIMM21, TIMM22, TIMM23, TIMM29, TIMM44, TIMM50,
TIMM8B, TIMMDC1, TIMP1, TINF2, TIPE1, TIPIN, TIPRL, TIRAP, TJAP1, TJP1, TJP2, TJP3, TK2, TKFC, TLCD1, TLCD2, TLCD3A, TLCD3B, TLE2, TLE3, TLE5, TLE6, TLL2, TLN1, TLN2,
TLNRD1, TLR5, TM2D1, TM2D2, TM2D3, TM4SF19, TM6SF1, TM7SF2, TM7SF3, TM9SF1, TM9SF3, TMA16, TMA7, TMBIM1, TMBIM4, TMBIM6, TMC4, TMC6, TMC7, TMC8, TMCC2, TMCO1, TMCO6, TMED1, TMED10,
TMED2, TMED4, TMED5, TMED7, TMEM101, TMEM102, TMEM106B, TMEM106C, TMEM108, TMEM115, TMEM116, TMEM117, TMEM120A, TMEM126A, TMEM126B, TMEM127, TMEM128, TMEM129, TMEM131, TMEM131L, TMEM134, TMEM135, TMEM138, TMEM141, TMEM147,
TMEM14B, TMEM154, TMEM161B, TMEM164, TMEM165, TMEM167A, TMEM167B, TMEM168, TMEM175, TMEM177, TMEM179B, TMEM18, TMEM181, TMEM182, TMEM183A, TMEM184C, TMEM185B, TMEM186, TMEM187, TMEM198, TMEM200A, TMEM200B, TMEM203, TMEM204, TMEM208,
TMEM216, TMEM218, TMEM222, TMEM223, TMEM230, TMEM231, TMEM232, TMEM234, TMEM237, TMEM238, TMEM242, TMEM243, TMEM245, TMEM247, TMEM248, TMEM25, TMEM250, TMEM256, TMEM256-PLSCR3, TMEM258, TMEM259, TMEM263, TMEM267, TMEM268, TMEM33,
TMEM35B, TMEM38A, TMEM39A, TMEM41A, TMEM41B, TMEM43, TMEM44, TMEM45A, TMEM50A, TMEM50B, TMEM59, TMEM60, TMEM63A, TMEM63B, TMEM64, TMEM65, TMEM68, TMEM69, TMEM70, TMEM74B, TMEM80, TMEM87A, TMEM87B, TMEM91, TMEM92,
TMEM94, TMEM97, TMLHE, TMOD3, TMPO, TMPPE, TMSB10, TMSB4X, TMTC3, TMUB1, TMUB2, TMX2, TMX3, TMX4, TNFAIP1, TNFAIP2, TNFAIP3, TNFAIP8, TNFRSF10A, TNFRSF10B, TNFRSF12A, TNFRSF1A, TNFRSF1B, TNFRSF21, TNFRSF8,
TNFSF9, TNIK, TNIP2, TNK2, TNKS, TNKS2, TNNC1, TNPO1, TNPO2, TNPO3, TNRC18, TNRC6A, TNRC6C, TOB2, TOGARAM1, TOLLIP, TOMM20, TOMM20L, TOMM22, TOMM34, TOMM40, TOMM5, TOMM6, TONSL, TOP2B,
TOP3A, TOP3B, TOR1A, TOR1AIP2, TOR1B, TOR2A, TOR4A, TOX, TP53, TP53BP1, TP53BP2, TP53INP1, TP53INP2, TP53TG5, TPCN2, TPD52L2, TPGS1, TPGS2, TPH2, TPI1, TPK1, TPM2, TPM4, TPMT, TPP2,
TPR, TPRA1, TPRG1L, TPRKB, TPRN, TPT1, TPX2, TRA2A, TRA2B, TRABD, TRABD2A, TRABD2B, TRADD, TRAF3, TRAF4, TRAF6, TRAF7, TRAFD1, TRAIP, TRAK1, TRAK2, TRAM1, TRAM2, TRAP1, TRAPPC1,
TRAPPC10, TRAPPC11, TRAPPC12, TRAPPC13, TRAPPC14, TRAPPC2, TRAPPC2B, TRAPPC2L, TRAPPC3, TRAPPC4, TRAPPC6A, TRAPPC6B, TRDMT1, TREML2, TRERF1, TRIAP1, TRIB1, TRIB2, TRIB3, TRIM11, TRIM13, TRIM16, TRIM24, TRIM25, TRIM26,
TRIM27, TRIM33, TRIM35, TRIM37, TRIM39, TRIM4, TRIM41, TRIM44, TRIM46, TRIM47, TRIM52, TRIM56, TRIM58, TRIM6, TRIM6-TRIM34, TRIM61, TRIM62, TRIM66, TRIM69, TRIM7, TRIO, TRIP10, TRIP11, TRIP12, TRIP13,
TRIP4, TRIP6, TRIR, TRIT1, TRMO, TRMT1, TRMT10A, TRMT10B, TRMT10C, TRMT11, TRMT112, TRMT13, TRMT1L, TRMT2A, TRMT5, TRMT6, TRMT61A, TRMT61B, TRMU, TRNAU1AP, TRNP1, TRNT1, TRPC4AP, TRPM4, TRPM7,
TRPT1, TRPV4, TRUB2, TSC2, TSC22D1, TSC22D2, TSC22D4, TSEN15, TSEN2, TSEN34, TSEN54, TSFM, TSG101, TSGA10, TSHZ1, TSLIG1, TSLIG3A, TSLIG3B, TSLIG3C, TSN, TSNARE1, TSNAX, TSNAX-DISC1, TSNAXIP1, TSPAN10,
TSPAN14, TSPAN17, TSPAN32, TSPAN4, TSPAN7, TSPOAP1, TSPYL2, TSPYL6, TSR1, TSR2, TSR3, TSSC4, TSSK3, TSSK6, TSTD2, TTBK2, TTC1, TTC13, TTC14, TTC16, TTC17, TTC19, TTC21A, TTC21B, TTC22,
TTC23, TTC23L, TTC3, TTC31, TTC32, TTC33, TTC39A, TTC39B, TTC4, TTC6, TTC7A, TTC9B, TTC9C, TTF1, TTF2, TTI1, TTI2, TTLL1, TTLL12, TTLL4, TTLL6, TTLL7, TTPAL, TTYH3, TUBA1B,
TUBA1C, TUBA4A, TUBA4B, TUBB2A, TUBB2B, TUBB3, TUBB4B, TUBB6, TUBG1, TUBGCP2, TUBGCP3, TUBGCP5, TUBGCP6, TUFM, TUFT1, TULP2, TULP3, TULP4, TUSC2, TUT1, TUT4, TUT7, TVP23B, TVP23C, TWF1,
TWNK, TWSG1, TXLNA, TXLNG, TXN, TXN2, TXNDC11, TXNDC12, TXNDC5, TXNDC9, TXNIP, TXNL1, TXNL4A, TXNRD1, TXNRD2, TYMS, TYROBP, TYW3, TYW5, U2AF1L4, U2AF2, UBA1, UBA2, UBA3, UBA5,
UBA52, UBA6, UBAC1, UBAC2, UBALD1, UBALD2, UBAP1, UBAP2, UBAP2L, UBC, UBE2A, UBE2B, UBE2D1, UBE2D3, UBE2D4, UBE2E1, UBE2E2, UBE2F, UBE2F-SCLY, UBE2G1, UBE2G2, UBE2H, UBE2I, UBE2J1, UBE2J2,
UBE2K, UBE2L3, UBE2L6, UBE2M, UBE2N, UBE2Q1, UBE2Q2, UBE2R2, UBE2S, UBE2V1, UBE2V2, UBE2W, UBE2Z, UBE3A, UBE3B, UBE3C, UBE3D, UBE4A, UBE4B, UBFD1, UBIAD1, UBL3, UBL4A, UBL5, UBL7,
UBLCP1, UBN2, UBQLN1, UBQLN4, UBR2, UBR3, UBR4, UBR5, UBR7, UBTD1, UBTF, UBXN1, UBXN10, UBXN11, UBXN2A, UBXN2B, UBXN6, UBXN7, UCHL3, UCHL5, UCK1, UCK2, UCKL1, UCP2, UEVLD,
UFC1, UFD1, UFL1, UFM1, UFSP1, UFSP2, UGCG, UGGT1, UGP2, UGT8, UHMK1, UHRF1, ULBP1, ULK3, ULK4, UMAD1, UMPS, UNC119B, UNC13A, UNC13D, UNC45A, UNC50, UNC5B, UNC79, UNC80,
UNK, UNKL, UPF2, UPF3A, UPF3B, UPK2, UPK3BL1, UPP2, UQCC1, UQCC2, UQCC3, UQCC4, UQCC5, UQCC6, UQCR10, UQCR11, UQCRC2, UQCRH, UQCRQ, URB1, URB2, URGCP, URM1, UROD, USB1,
USE1, USF1, USF2, USF3, USH1G, USHBP1, USO1, USP1, USP12, USP14, USP15, USP16, USP19, USP2, USP20, USP21, USP22, USP24, USP25, USP27X, USP28, USP3, USP30, USP31, USP32,
USP33, USP34, USP35, USP37, USP38, USP39, USP42, USP46, USP48, USP5, USP54, USP6NL, USP8, USP9X, USPL1, UTP11, UTP14A, UTP18, UTP20, UTP23, UTP25, UTP3, UTP4, UTP6, UTS2B,
UVRAG, UVSSA, UXT, VAC14, VAMP2, VAMP4, VAMP7, VANGL1, VANGL2, VAPA, VARS1, VARS2, VASN, VASP, VAT1, VAV1, VAV2, VCF2, VCPIP1, VCPKMT, VDAC1, VDAC2, VDAC3, VEGFA, VEGFB,
VENTX, VEZF1, VEZT, VGF, VILL, VIM, VIPAS39, VIRMA, VMA12, VMA22, VMAC, VMP1, VPS11, VPS13B, VPS13D, VPS16, VPS18, VPS25, VPS26B, VPS26C, VPS28, VPS29, VPS33A, VPS33B, VPS36,
VPS37A, VPS37B, VPS37C, VPS37D, VPS39, VPS45, VPS4A, VPS4B, VPS50, VPS51, VPS52, VPS53, VPS54, VPS72, VPS8, VPS9D1, VRK1, VRK3, VRTN, VSIG10, VSIR, VSTM2L, VTA1, VTI1A, VTI1B,
VTN, VWA1, VWA7, VWA8, VWDE, WAC, WAPL, WARS1, WAS, WASF1, WASF2, WASF3, WASHC2A, WASHC2C, WASHC3, WASHC5, WASL, WBP2, WBP4, WDFY1, WDFY2, WDHD1, WDR11, WDR18, WDR24,
WDR25, WDR27, WDR3, WDR31, WDR33, WDR35, WDR36, WDR37, WDR38, WDR4, WDR43, WDR45B, WDR46, WDR47, WDR48, WDR5, WDR53, WDR54, WDR55, WDR5B, WDR6, WDR62, WDR7, WDR70, WDR73,
WDR74, WDR76, WDR77, WDR81, WDR82, WDR86, WDR87, WDR90, WDR91, WDSUB1, WDTC1, WEE1, WFDC3, WFIKKN1, WFS1, WHRN, WIPF2, WIPF3, WIZ, WNK1, WNK4, WNT2, WNT2B, WRAP53, WRNIP1,
WSB1, WSCD2, WT1, WWC2, WWOX, WWP2, XBP1, XK, XKR7, XKR9, XPNPEP3, XPO1, XPO5, XPO6, XPO7, XPOT, XRCC1, XRCC2, XRCC3, XRCC4, XRCC5, XRN1, XRN2, XRRA1, XTBD1,
XXYLT1, XYLB, YAE1, YAF2, YARS1, YBEY, YBX1, YDJC, YES1, YIF1A, YIF1B, YIPF1, YIPF2, YIPF3, YIPF5, YIPF7, YJU2, YJU2B, YKT6, YME1L1, YOD1, YPEL1, YPEL3, YPEL4, YPEL5,
YRDC, YTHDC1, YTHDC2, YTHDF1, YTHDF2, YTHDF3, YWHAB, YWHAE, YWHAG, YWHAQ, YWHAZ, YY1, YY1AP1, ZAR1L, ZBED11, ZBED4, ZBED5, ZBED6, ZBED8, ZBED8L, ZBTB1, ZBTB10, ZBTB11, ZBTB12, ZBTB14,
ZBTB17, ZBTB18, ZBTB2, ZBTB20, ZBTB21, ZBTB22, ZBTB24, ZBTB25, ZBTB26, ZBTB32, ZBTB33, ZBTB34, ZBTB35, ZBTB37, ZBTB4, ZBTB40, ZBTB41, ZBTB42, ZBTB43, ZBTB44, ZBTB45, ZBTB46, ZBTB47, ZBTB48, ZBTB49,
ZBTB5, ZBTB6, ZBTB7A, ZBTB7B, ZC3H10, ZC3H11A, ZC3H11D, ZC3H12A, ZC3H12C, ZC3H12D, ZC3H13, ZC3H15, ZC3H18, ZC3H3, ZC3H4, ZC3H6, ZC3H7A, ZC3H7B, ZC3H8, ZC3HAV1, ZC3HC1, ZC4H2, ZCCHC2, ZCCHC24, ZCCHC4,
ZCCHC7, ZCCHC8, ZCCHC9, ZCWPW1, ZCWPW2, ZDHHC12, ZDHHC14, ZDHHC16, ZDHHC24, ZDHHC3, ZDHHC4, ZDHHC6, ZDHHC7, ZDHHC8, ZDHHC9, ZEB2, ZER1, ZFAND1, ZFAND2A, ZFAND3, ZFAND5, ZFAT, ZFC3H1, ZFHX2, ZFP1,
ZFP14, ZFP30, ZFP36, ZFP36L1, ZFP36L2, ZFP37, ZFP41, ZFP62, ZFP64, ZFP69, ZFP69B, ZFP91, ZFP91-CNTF, ZFPL1, ZFPM1, ZFPM2, ZFR, ZFR2, ZFTA, ZFTRAF1, ZFX, ZFYVE1, ZFYVE16, ZFYVE26, ZFYVE28,
ZFYVE9, ZGPAT, ZGRF1, ZHX1-C8orf76, ZIC2, ZKSCAN1, ZKSCAN2, ZKSCAN3, ZKSCAN4, ZKSCAN5, ZKSCAN8, ZMAT1, ZMAT5, ZMIZ1, ZMIZ2, ZMPSTE24, ZMYM2, ZMYM3, ZMYM4, ZMYM6, ZMYND12, ZMYND19, ZMYND8, ZNF10, ZNF101,
ZNF112, ZNF117, ZNF12, ZNF121, ZNF133, ZNF134, ZNF138, ZNF142, ZNF146, ZNF148, ZNF155, ZNF16, ZNF160, ZNF165, ZNF169, ZNF17, ZNF174, ZNF175, ZNF177, ZNF18, ZNF180, ZNF181, ZNF182, ZNF184, ZNF19,
ZNF195, ZNF197, ZNF20, ZNF200, ZNF202, ZNF205, ZNF207, ZNF211, ZNF212, ZNF213, ZNF217, ZNF221, ZNF223, ZNF224, ZNF225, ZNF226, ZNF227, ZNF23, ZNF232, ZNF233, ZNF235, ZNF239, ZNF24, ZNF250, ZNF251,
ZNF254, ZNF26, ZNF260, ZNF263, ZNF264, ZNF266, ZNF268, ZNF274, ZNF276, ZNF277, ZNF280A, ZNF280C, ZNF280D, ZNF281, ZNF282, ZNF283, ZNF284, ZNF292, ZNF3, ZNF300, ZNF311, ZNF316, ZNF317, ZNF318, ZNF319,
ZNF32, ZNF321P, ZNF322, ZNF324, ZNF324B, ZNF326, ZNF329, ZNF331, ZNF333, ZNF334, ZNF335, ZNF337, ZNF33B, ZNF34, ZNF341, ZNF35, ZNF350, ZNF354A, ZNF354B, ZNF367, ZNF37A, ZNF384, ZNF385A, ZNF391, ZNF394,
ZNF396, ZNF397, ZNF398, ZNF407, ZNF408, ZNF41, ZNF410, ZNF416, ZNF417, ZNF419, ZNF420, ZNF425, ZNF426, ZNF428, ZNF431, ZNF432, ZNF438, ZNF44, ZNF440, ZNF441, ZNF442, ZNF444, ZNF445, ZNF449, ZNF45,
ZNF451, ZNF460, ZNF461, ZNF467, ZNF473, ZNF48, ZNF485, ZNF487, ZNF488, ZNF490, ZNF496, ZNF497, ZNF500, ZNF501, ZNF502, ZNF507, ZNF510, ZNF511, ZNF511-PRAP1, ZNF512, ZNF512B, ZNF513, ZNF514, ZNF517, ZNF518A,
ZNF518B, ZNF521, ZNF524, ZNF527, ZNF528, ZNF529, ZNF530, ZNF543, ZNF547, ZNF548, ZNF550, ZNF551, ZNF552, ZNF554, ZNF555, ZNF557, ZNF558, ZNF561, ZNF562, ZNF564, ZNF566, ZNF569, ZNF57, ZNF570, ZNF572,
ZNF578, ZNF579, ZNF580, ZNF581, ZNF584, ZNF585A, ZNF585B, ZNF586, ZNF587B, ZNF592, ZNF593, ZNF594, ZNF595, ZNF596, ZNF598, ZNF599, ZNF605, ZNF609, ZNF616, ZNF619, ZNF620, ZNF621, ZNF622, ZNF623, ZNF624,
ZNF627, ZNF629, ZNF639, ZNF641, ZNF644, ZNF646, ZNF649, ZNF652, ZNF654, ZNF655, ZNF668, ZNF669, ZNF670, ZNF670-ZNF695, ZNF671, ZNF672, ZNF684, ZNF687, ZNF689, ZNF691, ZNF692, ZNF696, ZNF697, ZNF7, ZNF70,
ZNF700, ZNF706, ZNF707, ZNF709, ZNF713, ZNF718, ZNF721, ZNF736, ZNF74, ZNF740, ZNF746, ZNF747, ZNF749, ZNF75A, ZNF75D, ZNF764, ZNF766, ZNF768, ZNF77, ZNF770, ZNF771, ZNF772, ZNF775, ZNF776, ZNF777,
ZNF778, ZNF780A, ZNF780B, ZNF781, ZNF783, ZNF784, ZNF785, ZNF786, ZNF787, ZNF789, ZNF79, ZNF790, ZNF791, ZNF792, ZNF8, ZNF800, ZNF804B, ZNF805, ZNF808, ZNF81, ZNF813, ZNF816, ZNF821, ZNF823, ZNF83,
ZNF830, ZNF837, ZNF839, ZNF84, ZNF841, ZNF843, ZNF846, ZNF850, ZNF852, ZNF862, ZNF865, ZNF875, ZNF879, ZNF891, ZNF92, ZNFX1, ZNHIT1, ZNHIT2, ZNRD2, ZNRF1, ZNRF2, ZNRF3, ZPR1, ZRANB3, ZSCAN12,
ZSCAN2, ZSCAN20, ZSCAN21, ZSCAN22, ZSCAN25, ZSCAN26, ZSCAN29, ZSCAN30, ZSCAN32, ZSCAN5A, ZSCAN9, ZSWIM3, ZSWIM4, ZSWIM6, ZSWIM7, ZSWIM8, ZSWIM9, ZW10, ZWILCH, ZWINT, ZYG11A, ZYG11B, ZYX, ZZZ3
